Organism: Caenorhabditis elegans
Source: WormCat

Genes (10):
swt-7, swt-4, hut-1, swt-6, swt-2, swt-3, swt-1, srf-3, swt-5, bus-12

Category: Transmembrane transport: sugar
